Fractures ununited
Rattus norvegicus, miEAA, MNDR mature

microRNAs (5):
- rno-miR-146a-5p
- rno-miR-146b-5p
- rno-miR-223-3p
- rno-miR-31a-3p
- rno-miR-31a-5p
